Organism: Homo sapiens
Source: Enrichr library CellMarker 2024
Set type: marker genes of a cell type
Resource: http://bio-bigdata.hrbmu.edu.cn/CellMarker/

Genes (9):
- BEX1 (brain expressed X-linked 1)
- BEX5 (brain expressed X-linked 5)
- CITED1 (Cbp/p300 interacting transactivator with ED-rich tail 1)
- CLDN11 (claudin 11)
- FATE1 (fetal and adult testis expressed 1)
- PRND (prion like protein doppel)
- SOX9 (SRY-box transcription factor 9)
- WFDC2 (WAP four-disulfide core domain 2)
- WT1 (WT1 transcription factor)

Gene set: Sertoli Cell Testis Human
